RPRD1A (Homo sapiens): relations recorded in curated interaction databases

RPRD1A interacts with ACTR2 (BioGRID) [PMID 22863883]; ALB (BioGRID) [PMID 34921137]; ANKMY2 (BioGRID) [PMID 22863883]; ANLN (BioGRID) [PMID 33961781]; APBA1 (BioGRID) [PMID 33961781]; ARHGEF10L (BioGRID) [PMID 32203420]; ARHGEF11 (IntAct/BioGRID) [PMID 32203420]; ASB6 (IntAct/BioGRID) [PMID 28514442, 33961781]; BCAR3 (IntAct/BioGRID) [PMID 21988832]; BCL2L14 (BioGRID) [PMID 34921137]; BIRC3 (BioGRID) [PMID 30948266]; BMAL1 (IntAct/BioGRID) [PMID 27173435]; BRCA1 (BioGRID) [PMID 22990118]; CAVIN1 (IntAct/BioGRID) [PMID 27173435]; CCDC22 (BioGRID) [PMID 26344197]; CCDC93 (IntAct/BioGRID) [PMID 27173435]; CCHCR1 (IntAct/BioGRID) [PMID 27173435]; CENPM (BioGRID) [PMID 33961781]; CES2 (BioGRID) [PMID 35831314]; CFTR (IntAct) [PMID 36012204]; CHEK2 (BioGRID) [PMID 35831314]; CLOCK (IntAct/BioGRID) [PMID 27173435]; CRCP (BioGRID) [PMID 24981860]; CYP1A1 (IntAct/BioGRID) [PMID 26186194, 28514442]; DEPDC1B (BioGRID) [PMID 32203420].
RPRD1A interacts with DNAAF10 (BioGRID) [PMID 24981860]; DPH2 (BioGRID) [PMID 26344197]; DTX1 (BioGRID) [PMID 34921137]; DXO (BioGRID) [PMID 26344197]; DZIP3 (IntAct/BioGRID) [PMID 27173435]; EEF1AKMT3 (BioGRID) [PMID 33961781]; EGFR (BioGRID) [PMID 24797263]; ELAVL1 (BioGRID) [PMID 19322201]; EWSR1 (BioGRID) [PMID 24999758]; FAM90A1 (IntAct/BioGRID) [PMID 32296183]; FAM9B (BioGRID) [PMID 33961781]; FGB (IntAct/BioGRID) [PMID 28514442]; FNTB (BioGRID) [PMID 22863883]; G3BP1 (IntAct) [PMID 34901782]; GGH (BioGRID) [PMID 33961781]; GIT2 (IntAct/BioGRID) [PMID 27173435]; GOLGA5 (IntAct/BioGRID) [PMID 27173435]; GPN1 (BioGRID) [PMID 24981860, 33961781]; GPN3 (IntAct/BioGRID) [PMID 26186194, 28514442]; GRIPAP1 (IntAct/BioGRID) [PMID 27173435]; GSTK1 (IntAct) [PMID 17353931]; GTF2E2 (IntAct/BioGRID) [PMID 28514442]; HAUS6 (IntAct/BioGRID) [PMID 27173435]; HGS (IntAct/BioGRID) [PMID 32296183]; HMG20A (IntAct/BioGRID) [PMID 27173435].
RPRD1A interacts with HNRNPCL2 (BioGRID) [PMID 33961781]; HSF1 (BioGRID) [PMID 22863883]; ICE2 (BioGRID) [PMID 33961781]; IRS1 (BioGRID) [PMID 35831314]; JUN (IntAct/BioGRID) [PMID 27173435]; KDM1A (IntAct/BioGRID) [PMID 23455924, 27173435, 32296183]; KDM2A (IntAct/BioGRID) [PMID 24981860]; KPNA3 (IntAct/BioGRID) [PMID 25416956]; LIN28A (IntAct) [PMID 34816099]; LMBR1L (BioGRID) [PMID 31073040]; LMO2 (IntAct/BioGRID) [PMID 28514442, 33961781]; LONRF1 (IntAct/BioGRID) [PMID 32296183]; MAX (IntAct/BioGRID) [PMID 27173435]; MCMBP (BioGRID) [PMID 22863883]; MED10 (BioGRID) [PMID 24981860]; MED21 (BioGRID) [PMID 24981860]; MED4 (BioGRID) [PMID 24981860]; MITD1 (BioGRID) [PMID 26344197]; MOV10 (BioGRID) [PMID 22658674]; MRPS11 (IntAct/BioGRID) [PMID 28514442]; MT1F (BioGRID) [PMID 33961781]; MYC (BioGRID) [PMID 35013218]; MYCN (BioGRID) [PMID 35013218]; MYO6 (BioGRID) [PMID 35831314]; MYZAP (BioGRID) [PMID 24981860, 26186194, 28514442, 33961781].
RPRD1A interacts with NCKAP5L (IntAct/BioGRID) [PMID 27173435]; NGEF (BioGRID) [PMID 32203420]; NPLOC4 (BioGRID) [PMID 22863883]; NUF2 (IntAct/BioGRID) [PMID 27173435]; NUP50 (BioGRID) [PMID 35831314]; NXF1 (IntAct/BioGRID) [PMID 22658674, 32296183]; OIP5 (IntAct/BioGRID) [PMID 27173435]; PARP6 (BioGRID) [PMID 22863883]; PCNT (IntAct) [PMID 35914814]; PDRG1 (BioGRID) [PMID 24981860]; PFDN2 (BioGRID) [PMID 24981860]; PHF21A (IntAct/BioGRID) [PMID 27173435]; PHLDB3 (IntAct/BioGRID) [PMID 27173435]; PHRF1 (BioGRID) [PMID 32460013]; PIH1D1 (BioGRID) [PMID 24981860]; PITHD1 (IntAct/BioGRID) [PMID 28514442]; PKN3 (IntAct/BioGRID) [PMID 27173435]; PLEKHA4 (BioGRID) [PMID 31091453]; PLIN3 (BioGRID) [PMID 22863883]; PMPCB (BioGRID) [PMID 35831314]; POLR1A (BioGRID) [PMID 24981860]; POLR1B (BioGRID) [PMID 24981860]; POLR1C (BioGRID) [PMID 24981860]; POLR1D (BioGRID) [PMID 24981860]; POLR1E (BioGRID) [PMID 24981860].
RPRD1A interacts with POLR1G (BioGRID) [PMID 24981860]; POLR1H (BioGRID) [PMID 24981860]; POLR2A (IntAct/DIP/BioGRID) [PMID 24981860, 24997600]; POLR2B (IntAct/BioGRID) [PMID 24981860, 35271311]; POLR2C (IntAct/BioGRID) [PMID 24981860]; POLR2D (IntAct/BioGRID) [PMID 24981860, 28514442, 33961781]; POLR2E (IntAct/BioGRID) [PMID 24981860]; POLR2F (BioGRID) [PMID 24981860, 33961781]; POLR2G (IntAct/BioGRID) [PMID 24981860, 26186194, 28514442, 33961781]; POLR2H (IntAct/BioGRID) [PMID 24981860]; POLR2I (IntAct/BioGRID) [PMID 24981860]; POLR2J (IntAct/BioGRID) [PMID 24981860, 33961781]; POLR2K (IntAct/BioGRID) [PMID 24981860, 35271311]; POLR2L (IntAct/BioGRID) [PMID 24981860, 33961781]; POLR2M (IntAct/BioGRID) [PMID 24981860, 26186194, 28514442, 33961781]; POLR3A (BioGRID) [PMID 24981860]; POLR3B (BioGRID) [PMID 24981860]; POLR3D (BioGRID) [PMID 24981860]; POLR3E (BioGRID) [PMID 24981860]; POLR3H (BioGRID) [PMID 24981860]; POLR3K (BioGRID) [PMID 24981860]; POU5F1 (BioGRID) [PMID 26687479]; PSMD9 (IntAct/BioGRID) [PMID 27173435]; PTBP3 (IntAct) [PMID 22575643]; PTGES3 (BioGRID) [PMID 33961781].
RPRD1A interacts with QKI (BioGRID) [PMID 33961781]; RABGAP1L (IntAct/BioGRID) [PMID 27173435]; RABGEF1 (IntAct/BioGRID) [PMID 27173435]; RCOR1 (IntAct/BioGRID) [PMID 27173435]; RECQL4 (BioGRID) [PMID 29229926]; RECQL5 (IntAct/BioGRID) [PMID 24981860]; RFXANK (BioGRID) [PMID 33961781]; RIOK2 (IntAct/BioGRID) [PMID 21988832]; RNGTT (BioGRID) [PMID 24981860]; RPAP2 (IntAct/DIP/BioGRID) [PMID 24981860, 24997600, 35831314]; RPAP3 (BioGRID) [PMID 24981860]; RPRD1B (IntAct/DIP/BioGRID) [PMID 24981860, 24997600, 26186194, 28514442, 32296183, 33961781 and 1 more]; RPRD2 (IntAct/BioGRID) [PMID 24981860, 35831314]; S100A6 (BioGRID) [PMID 33961781]; SCAF1 (IntAct/BioGRID) [PMID 24981860]; SCAF4 (BioGRID) [PMID 24981860]; SDCBP (IntAct/BioGRID) [PMID 32296183]; SERBP1 (BioGRID) [PMID 33961781]; SH3GLB1 (BioGRID) [PMID 26344197]; SIRT6 (BioGRID) [PMID 34244565]; SNRNP27 (IntAct/BioGRID) [PMID 28514442, 33961781]; SPSB4 (BioGRID) [PMID 33961781]; SRP9 (BioGRID) [PMID 22863883]; SSRP1 (BioGRID) [PMID 35271311]; STAT5B (BioGRID) [PMID 22863883].
RPRD1A interacts with STIP1 (BioGRID) [PMID 33239621]; SUPT6H (IntAct/BioGRID) [PMID 24981860]; SURF2 (BioGRID) [PMID 22863883]; TFPT (IntAct/BioGRID) [PMID 27173435]; TGM1 (BioGRID) [PMID 33961781]; THAP11 (IntAct/BioGRID) [PMID 27173435]; TP53 (BioGRID) [PMID 23443559]; TRIM21 (BioGRID) [PMID 34921137]; TRIM67 (BioGRID) [PMID 36215168]; TTLL12 (BioGRID) [PMID 22863883]; TUFT1 (IntAct/BioGRID) [PMID 27173435]; UNC13D (BioGRID) [PMID 35831314]; URI1 (BioGRID) [PMID 24981860]; USP47 (IntAct/BioGRID) [PMID 28514442]; UXT (BioGRID) [PMID 24981860]; VPS37B (BioGRID) [PMID 26344197]; VPS50 (IntAct/BioGRID) [PMID 27173435]; VPS51 (IntAct/BioGRID) [PMID 27173435]; VPS53 (IntAct/BioGRID) [PMID 27173435]; WWOX (BioGRID) [PMID 24550385]; YEATS4 (IntAct/BioGRID) [PMID 27173435]; YWHAZ (IntAct/BioGRID) [PMID 21988832]; ZNF410 (IntAct/BioGRID) [PMID 32296183]; ZNF76 (IntAct/BioGRID) [PMID 32296183].